# thrombospondin complex

Organism: Danio rerio
Source: Gene Ontology annotations
Aspect: cellular component
Evidence codes: IEA electronic annotation

A homotrimeric or homopentameric glycoprotein that functions at the interface of the cell membrane and the extracellular matrix through its interactions with proteins and proteoglycans, such as collagens, integrins and fibronectin, to regulate matrix structure and cellular behaviour.

Genes annotated directly: part of, IEA (5):
- thbs1b (thrombospondin 1b)
- thbs3b (thrombospondin 3b)
- thbs2a (thrombospondin 2a)
- thbs1a (thrombospondin 1a)
- thbs2b (thrombospondin 2b)

Identifier: GO:1990341
Parent terms: is a extracellular protein-containing complex; part of non-collagenous component of interstitial matrix
